Organism: Canis lupus familiaris
Source: Gene Ontology annotations
Aspect: molecular function
Evidence codes: IEA electronic annotation

Genes annotated directly (1):
- GABRA2: enables, IEA

GO term: benzodiazepine receptor activity
Combining with benzodiazepines, a class of drugs with hypnotic, anxiolytic, anticonvulsive, amnestic and myorelaxant properties, to initiate a change in cell activity.
Identifier: GO:0008503
Parent terms: is a neurotransmitter receptor activity
